# Decreased CD4+ memory T cell proportion

Organism: Homo sapiens
Source: Human Phenotype Ontology gene annotations

Decresaed proportion of CD4-positive, alpha-beta memory T cells compared to the total number of T cells in the blood. These cells have the phenotype of CD45RO-positive and CD127-positive. This cell type is also described as being CD25-negative, CD44-high, and CD122-high.

Genes with this phenotype in their diseases (2):
- KDM6A (lysine demethylase 6A): Kabuki syndrome 1 (OMIM:147920, 8/13)
- KMT2D (lysine methyltransferase 2D): Kabuki syndrome 1 (OMIM:147920, 8/13)

Genes in whose patients this phenotype was looked for and not seen (1):
- AK2 (adenylate kinase 2): reticular dysgenesis (OMIM:267500, 0/1)

Further genes annotated to more specific terms (2):
BCL10, IL27RA

Identifier: HP:0410386
Synonyms: Decreased proportion of CD4-positive memory T cells
Parent terms: is a Decreased memory T cell proportion; is a Abnormal memory CD4+ T cell proportion
Child terms with annotated genes: Decreased effector memory CD4+ T cell proportion (1); Decreased central memory CD4+ T cell proportion (1)
